Organism: Homo sapiens
Source: CellMarker 2.0
Tissue: Retina
Condition: normal

Marker genes (4):
- SPP1 (secreted phosphoprotein 1): experiment (PMID 33307245)
- STAC2 (SH3 and cysteine rich domain 2): experiment (PMID 33307245)
- CPODXL: experiment (PMID 33307245)
- PCDH9 (protocadherin 9): experiment (PMID 33307245)

Cell type: Retina cell, Retina
Papers: Transcriptomic Profiling of Human Pluripotent Stem Cell-derived Retinal pigment epithelium cell over Time. Genomics, proteomics & bioinformatics 2020 (PMID 33307245)
